Organism: Danio rerio
Source: ZFIN single-gene phenotypes, by affected structure or process
Aspect: biological process

Genes whose perturbation gives this phenotype (4):
- fcsk (fucose kinase): (decreased process quality) fcsk<hzu301/hzu301> (AB) ZDB-PUB-250307-29
- fmr1 (fragile X messenger ribonucleoprotein 1): (process quality) fmr1<hu2787/hu2787> ZDB-PUB-130410-24
- lpar3 (lysophosphatidic acid receptor 3): (process quality) lpar3<cy52/cy52> ZDB-PUB-200426-2
- zdhhc15b (zDHHC palmitoyltransferase 15b): (disrupted) AB + MO1-zdhhc15b ZDB-PUB-150623-9

Further genes annotated to more specific terms (70):
kcna1a dnmt3aa satb1a bcl11bb slc32a1 snap91a cacna2d3 rof prnprs3 ep300b uinh ache gramd1ba ap2s1 astn1 cacnb2a chrm4b syngap1b sbno1 grhd bcl11ba tsnare1 gria1b dnmt3ab mmp16b
grin2ab pcxa grin2aa gpm6ab divat akt3b zdhhc17 chst12a clcn3 gpm6aa cdh16 tcf4 gigyf2 nf1a adgrl3.1 nf1b ntm gria1a tle3a per1b satb1b cacna1c shisa9a man2a2 ep300a
pappaa elfn1a cnnm2a chst12b.1 csmd1a mad1l1 elfn1b cacnb2b shisa9b syngap1a chrm4a fgt oidia hcn1 mmp16a tle3b akt3a cnnm2b rgs6 ireb2

Phenotype: learning or memory
The acquisition and processing of information and/or the storage and retrieval of this information over time.
Identifier: GO:0007611
Parent terms: is a behavior; is a cognition
Child terms with annotated genes: learning (66); memory (6)
